# RNA splicing, via transesterification reactions

Organism: Homo sapiens
Source: Harmonizome dataset GO Biological Process Annotations 2025
Set type: biological process
Association: gene-biological process associations from curated gene annotations
Measurement: association by literature curation

Splicing of RNA via a series of two transesterification reactions. (Gene Ontology, GO_0000375)

Genes (25):
- BCAS2 (BCAS2 pre-mRNA processing factor)
- DBR1 (debranching RNA lariats 1)
- DDX23 (DEAD-box helicase 23)
- GEMIN2 (gem nuclear organelle associated protein 2)
- KHSRP (KH-type splicing regulatory protein)
- LSM1 (LSM1 homolog, mRNA degradation associated)
- MPHOSPH10 (M-phase phosphoprotein 10)
- PRPF3 (pre-mRNA processing factor 3)
- PRPF4 (pre-mRNA splicing tri-snRNP complex factor PRPF4)
- PRPF6 (pre-mRNA processing factor 6)
- PRPF8 (pre-mRNA processing factor 8)
- SCAF11 (SR-related CTD associated factor 11)
- SF3A3 (splicing factor 3a subunit 3)
- SF3B1 (splicing factor 3b subunit 1)
- SF3B3 (splicing factor 3b subunit 3)
- SF3B4 (splicing factor 3b subunit 4)
- SLU7 (spliceosome associated SLU7)
- SMNDC1 (survival motor neuron domain containing 1)
- SNRNP40 (small nuclear ribonucleoprotein U5 subunit 40)
- SRRM1 (serine and arginine repetitive matrix 1)
- SRSF10 (serine and arginine rich splicing factor 10)
- SRSF4 (serine and arginine rich splicing factor 4)
- TRA2B (transformer 2 beta homolog)
- TXNL4A (thioredoxin like 4A)
- WDR83 (WD repeat domain 83)

Link: http://amigo.geneontology.org/amigo/term/GO:0000375
